Compound: progesterone
Organism: Homo sapiens
Source: DSigDB
Evidence: approved drug, PubChem bioassay activity

Targets (37):
- ABCB1 (ATP binding cassette subfamily B member 1): IC50 47.863 uM; IC50 48.9779 uM
- ADAM10 (ADAM metallopeptidase domain 10)
- AKR1C4 (aldo-keto reductase family 1 member C4)
- ALDH1A1 (aldehyde dehydrogenase 1 family member A1): Potency 11.2202 uM
- AR (androgen receptor): Ki 0.0085 uM; Potency 0.0251 uM; Ratio Potency (uM) 0.03266 uM; Ki 0.035 uM
- CYP1A2 (cytochrome P450 family 1 subfamily A member 2)
- CYP2C19 (cytochrome P450 family 2 subfamily C member 19)
- CYP2C9 (cytochrome P450 family 2 subfamily C member 9)
- CYP2D6 (cytochrome P450 family 2 subfamily D member 6 (gene/pseudogene))
- CYP3A4 (cytochrome P450 family 3 subfamily A member 4)
- ESR1 (estrogen receptor 1): Potency 10.8707 uM; Potency 54.1504 uM; ER Potency (uM) 58.4703 uM; ER Potency (uM) 66.0073 uM
- ESRRG (estrogen related receptor gamma)
- GPBAR1 (G protein-coupled bile acid receptor 1): EC50 2.77 uM
- HNF4A (hepatocyte nuclear factor 4 alpha)
- HNF4G (hepatocyte nuclear factor 4 gamma)
- KCNJ1 (potassium inwardly rectifying channel subfamily J member 1)
- MAPK1 (mitogen-activated protein kinase 1): Potency 14.1254 uM
- NFE2L2 (NFE2 like bZIP transcription factor 2): Potency 37.578 uM
- NR1H2 (nuclear receptor subfamily 1 group H member 2)
- NR1H4 (nuclear receptor subfamily 1 group H member 4)
- NR2F1 (nuclear receptor subfamily 2 group F member 1)
- NR3C1 (nuclear receptor subfamily 3 group C member 1): Ki 0.0305 uM; IC50 0.33 uM; Potency 0.9521 uM; Potency 1.0901 uM
- NR3C2 (nuclear receptor subfamily 3 group C member 2): Kd 0.00039 uM; IC50 0.014 uM; IC50 0.03 uM
- NR4A2 (nuclear receptor subfamily 4 group A member 2)
- NR5A1 (nuclear receptor subfamily 5 group A member 1)
- NR5A2 (nuclear receptor subfamily 5 group A member 2)
- PGR (progesterone receptor): EC50 0.0001 uM; EC50 0.0005 uM; EC50 0.0009 uM; EC50 0.00092 uM
- RARA (retinoic acid receptor alpha)
- RARB (retinoic acid receptor beta)
- RARG (retinoic acid receptor gamma)
- RORA (RAR related orphan receptor A)
- RORC (RAR related orphan receptor C): Potency 8.4127 uM; Potency 21.1317 uM
- RXRA (retinoid X receptor alpha): Potency 35.4813 uM
- SHBG (sex hormone binding globulin): Kd 0.11482 uM
- SIGMAR1 (sigma receptor chaperone 1): IC50 3.055 uM
- TARDBP (TAR DNA binding protein): Potency 35.4813 uM
- TDP1 (tyrosyl-DNA phosphodiesterase 1): Potency 11.5821 uM; Potency 18.3564 uM; Potency 20.5962 uM; Potency 21.136 uM
